MICOS10 (Homo sapiens): relations recorded in curated interaction databases

MICOS10 interacts with ACOT9 (BioGRID) [PMID 22114354]; ACSL4 (BioGRID) [PMID 22114354]; ANKRD34C (BioGRID) [PMID 31536960]; APOC2 (BioGRID) [PMID 32296183]; APOC4 (IntAct/BioGRID) [PMID 32296183]; BCKDHA (BioGRID) [PMID 31536960]; C1QBP (BioGRID) [PMID 22114354]; CCNF (BioGRID) [PMID 33729478]; CHCHD3 (BioGRID) [PMID 22114354]; CIDEB (IntAct/BioGRID) [PMID 32296183]; COA3 (BioGRID) [PMID 31536960]; COA7 (BioGRID) [PMID 22114354]; COX4I1 (BioGRID) [PMID 31536960]; COX6C (BioGRID) [PMID 31536960]; COX7C (BioGRID) [PMID 31536960]; DNAJC11 (BioGRID) [PMID 22114354, 31536960]; EGFR (BioGRID) [PMID 24797263]; FECH (BioGRID) [PMID 22114354]; GDI1 (BioGRID) [PMID 22114354]; GSTK1 (BioGRID) [PMID 22114354]; HNRNPL (BioGRID) [PMID 28611215]; HSPA9 (BioGRID) [PMID 22114354]; IBA57 (BioGRID) [PMID 22114354]; IMMT (BioGRID) [PMID 22114354]; LACTB (BioGRID) [PMID 31536960].
MICOS10 interacts with LRPPRC (BioGRID) [PMID 31536960]; MAPK1 (BioGRID) [PMID 22114354]; MIA3 (BioGRID) [PMID 22114354]; MOV10 (BioGRID) [PMID 22658674]; MPC2 (IntAct/BioGRID) [PMID 32296183]; MTCH2 (BioGRID) [PMID 31536960]; MTHFD2 (BioGRID) [PMID 22114354]; MTX1 (BioGRID) [PMID 22114354, 31536960]; MTX2 (BioGRID) [PMID 22114354]; NDUFA4 (BioGRID) [PMID 31536960]; NDUFA9 (BioGRID) [PMID 31536960]; NDUFB8 (BioGRID) [PMID 31536960]; NDUFS3 (BioGRID) [PMID 31536960]; NXF1 (BioGRID) [PMID 22658674]; OGDH (BioGRID) [PMID 31536960]; PCCB (BioGRID) [PMID 31536960]; PDHA1 (BioGRID) [PMID 31536960]; PDHB (BioGRID) [PMID 31536960]; RAB5IF (BioGRID) [PMID 31536960]; RDH13 (BioGRID) [PMID 22114354]; RMDN1 (BioGRID) [PMID 22114354]; SAMM50 (BioGRID) [PMID 22114354]; SCCPDH (BioGRID) [PMID 31536960]; TFAM (BioGRID) [PMID 31536960]; TOMM40 (BioGRID) [PMID 31536960].
MICOS10 interacts with TOMM5 (BioGRID) [PMID 31536960]; TRIM25 (BioGRID) [PMID 29117863]; TUBG1 (BioGRID) [PMID 22114354]; TUBGCP2 (BioGRID) [PMID 22114354]; UNK (BioGRID) [PMID 25737280]; UQCRC1 (BioGRID) [PMID 31536960]; UQCRQ (BioGRID) [PMID 31536960]; ZNF782 (BioGRID) [PMID 31536960].
MICOS10 is in a complex with APOO (IntAct/CORUM) [PMID 14681455, 25997101, 26477565, 30496485, 31387448]; APOOL (IntAct/CORUM) [PMID 14681455, 25997101, 26477565, 30496485, 31387448]; CHCHD3 (IntAct/CORUM) [PMID 14681455, 23676277, 25997101, 26477565, 30496485, 31387448]; CHCHD6 (IntAct/CORUM) [PMID 14681455, 25997101, 26477565, 30496485, 31387448]; DNAJC11 (CORUM) [PMID 26477565]; IMMT (IntAct/CORUM) [PMID 14681455, 23676277, 25997101, 26477565, 30496485, 31387448]; MICOS13 (IntAct/CORUM) [PMID 14681455, 25997101, 26477565, 30496485, 31387448]; MTX1 (CORUM) [PMID 26477565]; MTX2 (CORUM) [PMID 26477565]; SAMM50 (CORUM) [PMID 26477565].